Compound: N-Oxalylglycine
Species: Homo sapiens
Database: DSigDB
Evidence: ChEMBL activity

Targets (3):
- KDM4A (lysine demethylase 4A)
- KDM4C (lysine demethylase 4C)
- KDM4D (lysine demethylase 4D)
